# normal cell polarity

Organism: Schizosaccharomyces pombe
Source: PomBase single-locus phenotype annotations

A cellular process phenotype observed in the vegetative growth phase of the life cycle in which the establishment or maintenance of cell polarity is normal (i.e. indistinguishable from wild type).

Genes whose perturbation gives this phenotype (4):
- css1 (inositol phosphosphingolipid phospholipase C Css1): css1-3 (amino_acid_mutation, Knockdown, microscopy) PMID:37792890
- fic1 (contractile ring-membrane anchor Fic1): fic1-C (partial_amino_acid_deletion, Not assayed or wild type, microscopy) PMID:23093943
- myo52 (myosin type V): myo52delta (deletion, cell growth assay) PMID:11359928
- scd1 (RhoGEF Scd1): scd1delta (deletion, microscopy) PMID:29930085

Identifier: FYPO:0005465
Synonyms: normal cell polarity during vegetative growth; normal cell polarity process; normal establishment or maintenance of cell polarity
Parent terms: is a normal cellular process during vegetative growth
